# abnormal hippocampus stratum oriens morphology

Organism: Mus musculus
Source: Mouse Genome Informatics, Mammalian Phenotype annotations of single-gene genotypes

any structural anomaly of the layer that is part of the CA fields of the hippocampus consisting of a narrow relatively cell free layer located deep to the pyramidal cell layer extending through areas CA1, CA2 and CA3

Genes whose perturbation gives this phenotype (1):
- Pik3r4 (phosphoinositide-3-kinase regulatory subunit 4): Pik3r4<mbe>/Pik3r4<mbe> PMID:29311744

Further genes annotated to more specific terms (2):
- Pafah1b1 (platelet-activating factor acetylhydrolase, isoform 1b, subunit 1)
- Rogdi (rogdi homolog)

Identifier: MP:0011150
Parent terms: is a abnormal hippocampus layer morphology
Child terms with annotated genes: absent hippocampus stratum oriens (1); thin hippocampus stratum oriens (1)
